# abnormal proximal-distal axis patterning

Organism: Mus musculus (genes given as human orthologs)
Source: Harmonizome dataset MPO Gene-Phenotype Associations
Set type: phenotype
Association: gene-phenotype associations from phenotyping studies of knockout mice
Measurement: association by various assays depending on phenotype

anomaly in the formation or development of a body structure, often a limb, in relation to the structure's proximity to the trunk or point of origin (Mammalian Phenotype Ontology, MP_0001705)

Genes (11):
- CTNNB1 (catenin beta 1)
- PBX1 (PBX homeobox 1)
- SMAD4 (SMAD family member 4)
- CYP26B1 (cytochrome P450 family 26 subfamily B member 1)
- SMAD2 (SMAD family member 2)
- ATAD3A (ATPase family AAA domain containing 3A)
- FOXD3 (forkhead box D3)
- BPTF (bromodomain PHD finger transcription factor)
- ARC (activity regulated cytoskeleton associated protein)
- MAPK1 (mitogen-activated protein kinase 1)
- PRKCI (protein kinase C iota)

Link: http://www.informatics.jax.org/searches/Phat.cgi?id=MP:0001705
